Organism: Homo sapiens
Source: ChEA3 tissue library, osteoblast
Content: genes co-expressed with the factor in samples of this tissue

Co-expressed genes (300):
SSTR2, SLC27A5, MACC1, RP11-10O17.1, SAG, ZBTB8B, IGHVII-20-3, KIR3DX1, HNRNPA1P54, FAM221A, SLC14A2, RP11-153M7.3, CA5A, WDPCP, HP, SLC24A4, RP11-308D16.2, REDIC1, CYP4F8, KLHL6, CFAP74, IYD, AC073065.3, MCF2L2, SPN,
NPFFR1, HAMP, CFAP54, ZC3H11D, KCNJ5, VWA5B1, MROH7, MOGAT3, NOS1, AP005901.1, NUGGC, KIAA1328, PTPN7, KPNA5, C12orf60, A2ML1, MIPOL1, GFI1B, CYSLTR1, SACK1F, AGBL1, MUC5B, TMEM182, CFAP92, RP11-153I24.5,
GNRHR2, TNFRSF9, CRX, FCAR, DPY19L2P2, HBG2, BTNL9, SCIMP, GLIPR1L2, ZNF556, PYHIN1, RASEF, SIDT1, SLC11A1, LAIR1, RP11-169L17.3, POU2AF1, RP11-307A17.2, TMEM212, AL353898.1, IKZF3, CHRNA7, ZC3H12D, ADGRV1, ADIPOQ,
ASB3, STUM, TMPRSS3, MYO15A, ZNF891, HTN3, HERC2P5, ACBD7, FAM241A, NANOG, HERC2P8, ASTN2, RP5-1000K24.2, PIGR, SLFN12L, SLC35E3, CYP3A5, RP4-701O16.5, NIBAN3, NOPCHAP1, HNRNPA1P40, ELOCP33, FRK, TMEM266, TOGARAM2,
ORC4, YWHAQP5, OLA1P3, CCR4, TRAK2, REXO1L1P, FCRL2, RP11-483E23.2, OPHN1, CFAP221, NCKAP1L, RPS6KA5, ITGAL, GRIN2B, OPRD1, RASGRP3, NWD1, KRT18P1, XKR4, SULT1B1, MUC4, ZNF554, HLA-DQA1, RPL21P122, PCDH11Y,
RP11-398A8.1, RP11-804M7.1, IL12RB1, CYP1A2, CEACAM22P, SCN2B, KLC3, GRAMD4P3, SLC4A5, RP11-331G2.6, RP11-221H10.1, AL049794.1, ATP1A4, FAM228B, AL691477.1, SLC36A2, LILRA2, LINC02898, CACNG8, VAV1, C4orf36, MGAT4C, DOCK8, PRSS40A, RASAL1,
CFAP97D1, FGD2, SPP2, TMEM105, AC004824.1, AC004824.2, RIMS2, SLC9A4, GUSBP3, CYP4B1, APOBEC3A, GAB2, KLK10, ATP10B, ATCAY, FBXW4, ZAN, SVOP, ADGRD2, GYG2P1, CDC42BPG, CTC-539A10.7, MORC4, ZIK1P1, KLRD1,
TTC6, ANP32B, ZSWIM9, INGX, SH2D3A, RP11-814E24.1, FAM135B, IL40, RPAP2, PLEKHA4, AC156455.2, RNFT2, AL354828.2, LY9, CDH7, MPIG6B, RP11-566K19.12, IGHVII-30-43, DUX4L19, KLB, MEFV, MGC2752, MYLK3, IZUMO2, EIF4E1B,
LST1, SV2B, CFAP107, AC110926.4, CR1, FSIP2, KIF1C, DNAH2, GSG1L, ZNF383, RP11-536C10.3, MTFMT, CUX2, AL645728.1, RP11-188P8.3, HAP1, RASSF6, MTND4P30, RP11-809N15.3, PALM3, RP11-402K9.1, RP11-347H15.1, OR11H1, MORN3, CTD-2521M24.4,
RP11-586D19.1, TMEM225, ARL5C, CTD-2022H16.1, MTND4P11, AC002486.2, AKIRIN2P1, IGKV1OR22-1, IPPKP1, HMCN2, BCL2L14, KB-1562D12.2, RP11-568G20.2, RP11-748L13.2, RP11-589C21.1, MTCO1P4, RP11-399F4.1, RP4-717M23.2, CD22, L2HGDH, ATXN3, SPINK9, TRIM72, SLC16A10, C2CD3,
CD300LG, KSR2, SPATS1, TCEAL4P1, CHRNB4, RP4-569D19.5, PGPEP1, BCL2L15, CD33, ACKR2, RP13-643D4.1, FCN1, TRPM8, AL023806.1, CD300E, KIAA2012, CCDC125, HRG, PCSK5, ZNF713, ZNF26, ROCK1P1, NECTIN4-AS1, GOLGA6L2, CLEC3A,
PGA3, EPHA10, PABIR3, USP17L27, USP17L28, USP17L29, USP17L30, CES3, ATAD3C, RP11-2I17.1, LCK, SFTPB, SCN4A, SLC5A5, LRRTM4, CACNA1D, CALB1, DUX4L17, USP17L22, NUDT16, EPB41L4A, SMIM31, GPR142, CABP4, HBM

Transcription factor: LIN28A (lin-28 RNA binding posttranscriptional regulator A)
